Organism: Homo sapiens
Source: Harmonizome dataset PFOCR Pathway Figure Associations 2024
Set type: pathway
Association: protein-pathway associations extracted from figures in published literature
Measurement: association by literature curation

Genes (7):
PMF1 TPO PIGC NEUROD2 ISLR SFRP4 TCF12

Gene list: PMC2276341__F3
Network analysis of target genes (Pathway Figure Optical Character Recognition, )
Study: PMC2276341
Link: https://pfocr.wikipathways.org/figures/PMC2276341__F3.html
